Organism: Homo sapiens
Source: TFLink, small-scale evidence

Targets (2):
- RB1 (RB transcriptional corepressor 1): inferred by curator [TRRUST]; PMID 14533007, 29087512, 12095676, 20614030
- CDKN2A (cyclin dependent kinase inhibitor 2A): inferred by curator [TRRUST]; PMID 29087512, 21637919

Transcription factor: RB1CC1 (RB1 inducible coiled-coil 1)
